Organism: Aspergillus nidulans FGSC A4
Source: Gene Ontology annotations
Aspect: molecular function
Evidence codes: IEA electronic annotation

Genes annotated directly (1):
- ANIA_02098: enables, IEA

GO term: acylphosphatase activity
Catalysis of the reaction: an acyl phosphate + H2O = a carboxylate + phosphate.
Identifier: GO:0003998
Parent terms: is a pyrophosphatase activity
